Organism: Mus musculus
Source: Mouse Genome Informatics, Mammalian Phenotype annotations of single-gene genotypes

Genes whose perturbation gives this phenotype (12):
- Adam17 (a disintegrin and metallopeptidase domain 17): Adam17<tm1Imx>/Adam17<tm1Imx> PMID:11254358
- Cby1 (chibby family member 1, beta catenin antagonist): Cby1<tm1Ktkm>/Cby1<tm1Ktkm> PMID:21049041
- Ccn2 (cellular communication network factor 2): Ccn2<tm1Kml>/Ccn2<tm1Kml> PMID:18213577
- Celsr1 (cadherin, EGF LAG seven-pass G-type receptor 1): Celsr1<Crsh>/Celsr1<Crsh> PMID:20223754
- Crb3 (crumbs family member 3): Crb3<tm1.2Lprs>/Crb3<tm1.2Lprs> PMID:26631503
- Dnah11 (dynein, axonemal, heavy chain 11): Dnah11<b2b1203Clo>/Dnah11<b2b1203Clo>
- Foxp2 (forkhead box P2): Foxp2<tm1Bux>/Foxp2<tm1Bux> PMID:17428829
- Grhl2 (grainyhead like transcription factor 2): Grhl2<m1Nisw>/Grhl2<m1Nisw> PMID:21377456
- Shh (sonic hedgehog signaling molecule): Shh<tm1(EGFP/cre)Cjt>/Shh<tm1(EGFP/cre)Cjt> PMID:23873040
- Tgfb3 (transforming growth factor, beta 3): Tgfb3<tm1Doe>/Tgfb3<tm1Doe> PMID:7493021
- Vangl2 (VANGL planar cell polarity 2): Vangl2<Lp>/Vangl2<Lp> PMID:20223754
- Wdr11 (WD repeat domain 11): Wdr11<Gt(Ayu21-KBW205)Imeg>/Wdr11<Gt(Ayu21-KBW205)Imeg> PMID:29263200

Further genes annotated to more specific terms (65):
Il4ra Timp3 Lpo Loxl1 Sftpc Med1 Acvr2b Tgfb2 Crh Fbn1 Ano1 Cdk10 Samd1 Tcf21 Gata4 Cftr Npas3 Thbs1 Fgf23 Atp7a Pura Bag6 Rab38 Hikeshi Lipa
Errfi1 Nfib Mtap Mycn Nr3c1 Ank3 Itga3 Wfdc2 Msn Tk1 Kras Robo1 Git1 Gpr4 Mmp14 Mgp Fbln5 Hes1 Adamtsl2 Egfr Fgfr2 Nkx2-9 Itga8 Ifi27l2a Pam
Abca3 Lamc1 Lox Mir155 Traf4 Gata1 Hoxa5 Fstl1 Nkx2-1 Fut8 Sox11 Hgsnat Notum Lefty1 Fgf10

Phenotype: abnormal respiratory conducting tube morphology
any structural anomaly of the tubes of the respiratory system that allow passage of air from the trachea to the terminal bronchioles
Identifier: MP:0004391
Synonyms: abnormal conducting airways; abnormal respiratory conducting zone; abnormal respiratory passage
Parent terms: is a abnormal lung morphology
Child terms with annotated genes: abnormal bronchus morphology (32); abnormal bronchiole morphology (35); dilated respiratory conducting tube (17)
